# RNA polymerase II cis-regulatory region sequence-specific DNA binding (GO:0000978)

Organism: Gallus gallus
Source: miEAA, GO Annotations indirect mature

microRNAs (7):
- gga-miR-128-3p
- gga-miR-130a-3p
- gga-miR-181a-5p
- gga-miR-199-5p
- gga-miR-221-3p
- gga-miR-23b-5p
- gga-miR-9-5p
